Organism: Mus musculus
Source: Gene Ontology annotations
Aspect: molecular function
Evidence codes: IDA direct assay; IEA electronic annotation; IMP mutant phenotype; ISO sequence orthology; ISS sequence or structural similarity

Genes annotated directly (8):
- P2rx7: enables, IEA; ISO
- P2rx1: enables, IMP (occurs in smooth muscle cell; occurs in muscle of ductus deferens) PMID:10638758; IEA; ISO
- P2rx4: enables, IEA; ISO
- P2rx2: enables, IEA
- P2rx5: enables, IEA
- P2rx3: enables, IEA; ISS; ISO
- Hcar2 (hydroxycarboxylic acid receptor 2): enables, IDA PMID:12646212
- P2rx6: enables, IEA

Further genes annotated to more specific terms (11):
P2ry1, P2ry13, P2ry2, Gpr34, Gpr171, P2ry12, P2ry4, Ptafr, P2ry14, Gpr87, P2ry6

GO term: purinergic nucleotide receptor activity
Combining with a purine nucleotide and transmitting the signal from one side of the membrane to the other to initiate a change in cell activity.
Identifier: GO:0001614
Synonyms: purinoceptor; purinoreceptor
Parent terms: is a nucleotide receptor activity
Child terms with annotated genes: G protein-coupled purinergic nucleotide receptor activity (11)
